Alteplase Action Pathway
Rattus norvegicus, PathWhiz, Enrichment Map gene sets

Identifier: PW000302
Note: members projected from human orthologs

Genes (18):
- Col1a1 (collagen type I alpha 1 chain)
- Klkb1 (kallikrein B1)
- F9 (coagulation factor IX)
- Plg (plasminogen)
- Plat (plasminogen activator, tissue type)
- F2 (coagulation factor II, thrombin)
- Vkorc1 (vitamin K epoxide reductase complex, subunit 1)
- Fgg (fibrinogen gamma chain)
- Fga (fibrinogen alpha chain)
- F13b (coagulation factor XIII B chain)
- F8 (coagulation factor VIII)
- F10 (coagulation factor X)
- Fgb (fibrinogen beta chain)
- F13a1 (coagulation factor XIII A1 chain)
- F7 (coagulation factor VII)
- F3 (coagulation factor III, tissue factor)
- F12 (coagulation factor XII)
- Ggcx (gamma-glutamyl carboxylase)
